Structure: superior clamp
Species: Drosophila melanogaster
Database: Alliance of Genome Resources curated wild-type expression
Description: Superior (dorsal) part of the clamp, above the dorsal surface of the mushroom body pedunculus and in front of the mushroom body calyx. It is located above the superior ellipsoid commissure (SEC) and superior arch commissure (SAC).
Identifier: FBbt:00040048
Synonyms: SCL; SPP
Parent terms: is a synaptic neuropil subdomain; part of clamp

Genes expressed here (5):
- Ir94e (Ionotropic receptor 94e): (adult stage, in situ reporter)
- Vmat (Vesicular monoamine transporter): (adult stage, in situ reporter)
- Mmp2 (Matrix metalloproteinase 2): (adult stage, in situ reporter) PMID:23766327
- dsx (doublesex): (adult stage, in situ reporter)
- Dh44 (Diuretic hormone 44): (adult stage, in situ reporter)
